Organism: Mus musculus
Source: Enrichr library ENCODE TF ChIP-seq 2015
Set type: target genes near binding peaks of a transcription factor in ChIP experiments
Resource: http://genome.ucsc.edu/ENCODE/downloads.html

Genes (737):
Dhx35, Cuta, Spdyaos, Upp1, Trnau1ap, Vps13b, Btn1a1, Hexim2, Ndufs7, Nhlrc4, Arhgdib, Eeig2, Or4a69, Cep76, Srr, Bsdc1, Kctd5, A530013C23Rik, Zfp1, Tial1, A630089N07Rik, Spg11, Cfap210, Ankrd55, H2-T23,
Pkd2l2, Ctsb, Shfl, Crisp1, Nup210l, Trerf1, Mlst8, A930024E05Rik, Heatr5b, Ptprcap, Pithd1, Btnl10, Safb, Cyp2b23, Twsg1, Tbl3, Plekhh3, Casp12, Gin1, Lpar6, Mrc1, 9130008F23Rik, Gpatch11, Hs6st1, Brms1l,
Ftl1, Clcn7, Stard10, Prkcd, Ikbip, Ube4a, Or8c9, Tmcc2, Spata45, 1700042O10Rik, Aloxe3, Elf1, Klhl38, Sds, Pou5f1-rs4, Arid1b, 1300002E11Rik, Tnpo2, Kat2b, Gbp2b, Plekhg2, Msh6, Hnrnpa1l2-ps2, Ndufb10, Calm2,
Dgat2l6, Gm11747, Abcb6, Slc43a2, Slc46a1, Cts7, Rtn4rl2, Atpaf1, Knl1, Cdc42se2, Mmadhc, Rps2, Pf4, Ulk1, Slc12a8, Smu1, Sesn3, Twf2, AW495222, Kdm6a, Capn8, 4930548G14Rik, AV051173, Polg, Rab13,
Magoh, Or5af1, Mgat4c, Ppm1k, Tubb5, Pdxk-ps, Lst1, Il20rb, Pigz, Ang, Gtf3c3, C920006O11Rik, Or4a76, Snord67, Cnot2, Dok4, Hbb-y, Mycbpap, Usp50, Aff1, Acat3, Mafg, Vmn2r93, Mboat7, 1700084J12Rik,
Mir30a, Psmc3, Haus3, Vmp1, Slc44a1, Zfp446, Tmem185b, Spta1, Prkce, Gas2l3, Zbtb37, Ccr3, Lsp1, Cep120, Adcy10, 4930540M03Rik, Ly96, Pcgf2, Wsb1, Eml4, E4f1, Gstp1, Fdps, Zfp560, Myl12b,
Coq5, Lasp1, Gm16445, D17H6S53E, Cpb1, Gm15708, Eva1b, Gtf2h2, Tspan5, Agrp, Casp4, Acp6, Tafa2, Iba57, Ppp4r3a, Izumo1, Toporsl, Dynll1, Lrrfip2, Atraid, Lamp2, Poln, AI413582, Pkd1, Ryr1,
Parp1, Plekho1, Simc1, Or2h15, Gpat3, Ing4, Myl12a, Abcc5, Socs1, Park7, Kdm8, Ints8, Ppp4r1, Cog5, Rtn3, Adrm1, Slc22a4, Plxdc1, Taldo1, Yipf3, Usf3, Nup153, Pgp, Fance, Cyb5a,
Ezr, Sypl2, Tia1, Ifne, Mt3, Rmrp, Ankrd33b, 4930429F11Rik, Defb8, Or52d1, Rad23a, Golga5, Lpin2, Or51g2, Sgf29, Abhd2, Ntn3, Patj, Psma5, Smg6, Dnaja2, Bloc1s2, Tiparp, BB557941, Ano10,
Cnga4, Glo1, Zfp740, Mtr, Plg, Dennd1c, Tmem9b, Slc25a31, Wdr41, Tank, Ilrun, Or13p3, Uqcc5, Nudt12, Sra1, Adss1, Pax9, Slc2a9, Palm, Slc35d3, Gbp3, Mettl26, Emc9, Fam107b, Sfrp4,
Dus3l, Whamm, Psme3ip1, Cdh12, Vps50, Rock2, Zfp275, Tmem86b, Mast2, Slc5a6, H2-M3, Snrpc, Trappc8, Med25, Morn2, Ilf2, A530006G24Rik, Serpinb6d, Nol11, Dmwd, Cd68, C1ra, Nck1, Nf2, Mir760,
Gm19557, Or8b3b, Scrt1, Rab26, Tram1, D130043K22Rik, Rreb1, Slc16a3, Cdc42ep3, Gm13483, Znrf3, Gnb1l, Bag1, Sema4b, Shld1, Dennd2c, Nebl, Ppp1r10, 1700001G11Rik, Ccdc107, Nol4l, Fntb, Slc5a3, Mir1894, Trim35,
Agbl5, Cebpb, Epc1, Irgq, Btc, Topaz1, Mmp13, Or2g1, Sval1, Polr3e, Spats2, Mir93, Lta4h, Ppip5k2, Lancl1, Lgr5, Aff4, Dhx57, Cdkn2c, Prdx3, Gtpbp2, Metrnl, Krt26, Gngt2, Or2y3,
Aprt, D130020L05Rik, Slfn14, Ccdc97, Cask, Lyg1, Katnal1, ORF61, Psme4, Depdc5, Cnih2, Cenpu, Pxt1, Kif5b, Misfa, Ap2m1, Cuedc1, Polr1a, Ankrd40, Prmt5, Reg3b, Pla2g6, Clk1, Abhd5, Mmp27,
Ect2, Pigs, Atp6v0c-ps2, Dmpk, Scml4, Pigq, Zfp566, Zfp267, Ankrd48, Nt5c1a, Idh3a, Tmem37, Pfdn5, Ahr, Pnpla8, Mrpl24, Nav1, Krt10, Gdf5, Pim1, Arsg, Snora5c, Btbd19, Galntl5, Tinagl1,
Mns1, Chmp5, M6pr, Rab11a, Taar7d, Tsen34, Vaultrc5, Erv3, Phospho2, C4bp-ps1, H4c8, Cxcl5, Fth1, Znhit6, Igf1, Rs1, Treml4, Ptrh2, Ccdc9b, Rhag, Phlpp2, Klri2, Arsj, Rps6kb2, Rabl2,
Mettl3, Slco4a1, Smim3, Plcl2, Arl14, Pls1, Ksr1, Krtap10-20, Notch3, Gltpd2, P2ry12, Fads3, Misfadt, Unkl, H2-DMb2, Rnf224, Gm10684, Ctnna3, Sord, Tsr2, Dohh, Ppp6r3, Ell2, Eef2k, Galnt4,
Mki67, Synj2, C230035I16Rik, Thra, Ctdsp1, Pld2, Spaca9, Snord17, Tab1, BC005537, Aox1, Mrnip, Slc26a11, Oma1, Adnp2, Speer4f1, Snhg9, 2210416O15Rik, Atp6v0e, Clybl, Tbc1d2b, Or10j3b, Slc48a1, 5730416F02Rik, Abt1,
A930018P22Rik, Neurl1b, Dynlt4, Sufu, Gabbr1, Fbxl17, Sod2, Nphp1, Snora78, Lncbate10, Prdm1, Dhx29, Prdx1, Nfat5, Safb2, 2410004B18Rik, C1qtnf1, Tex19.1, Nupr1, Gps2, Cd69, Abi1, Wbp4, Akap14, Tomm5,
Atrnl1, Slc5a10, Rars1, Or8c16, Ak8, Ankk1, Rnase4, Acsm1, Scarletltr, Kdelr2, Kcnrg, Bicdl1, Tfe3, Rhbdf2, Pten, Cad, Anxa7, Nckap1, Vmn1r39, Lrrc52, Epdr1, Tedc2, 2010009K17Rik, Lamc1, Sh3bp2,
Ier3, Nsmaf, Myh9, 4930470H14Rik, Poc1b, Rps6ka2, Mynn, Or5j3, 4930592I03Rik, Slc38a2, Dctpp1, Smarcc2, Mir744, Kdm2b, Cdh10, Slc30a1, Gm15421, Mrps18b, Gmnc, Arhgef12, Erbin, Spata21, Or10g7, Memo1, Rspry1,
Asap1, 1700006A11Rik, Gbgt1, Coro1c, Hes7, Wfdc16, Sptssa, Tbcel, Smap1, Mir704, BC055111, Atp23, Blmh, Mpzl2, Zfat, Cep55, Dok1, Gphn, Pi16, Dok3, Fgf11, Dnah6, Loxl3, Naca, 2900097C17RIK,
Tcp11l1, Mir148a, Sirt4, Cltc, Slc35f5, Dleu2, Dkkl1, Pgrmc2, C9orf72, 1700125G22Rik, Mcu, Cldn11, Sec14l1, Gal3st2b, Mmp9, Mtpap, Tnp2, A930009A15Rik, Actr1a, Mir106b, Prl7b1, Fam219b, Fuz, Tax1bp1, Ankrd28,
Arrb2, Zfp592, Agfg1, Ripply1, Dnajc28, Zfp541, Atp6v0c, Renbp, Plin3, Ndfip2, Cpxm1, Dus4l, Cd226, Mocos, 1700034H15Rik, 4930407I10Rik, Gm6034, Zbtb6, D4Ertd617e, Actrt3, Mstn, E130215H24Rik, Cxxc1, Mrps6, Hipk3,
Slc34a3, Bcl2l11, Cfap20, Slc26a1, H3c6, Ptcd3, Clic5, Mir5103, 2310002L09Rik, Mir3968, Tbc1d15, Or4d1, Slc7a9, Kif27, Cpt2, Med7, Tent5c, Hid1, Tgfa, Ergic1, Nms, Hyal2, T, Dbf4, Gm4566,
Sh2d7, Slc40a1, B4galt1, Or51f1, Mtrex, Herc1, Cd276, Hsh2d, Esr1, Parl, Tex19.2, Adamts8, Gm7904, Fmc1, Ppib, Tgif1, Flot1, Plpp1, Cxcl3, Atp6ap1, Abi3, Capn9, Grb10, Ppbp, 1600014C23Rik,
Armc7, Cacnb3, Ypel5, Clk3, Aldh9a1, Wapl, Mir103-2, Prr23a4, Snx9, Hacd4, Gsr, Acss1, 4930555B11Rik, Grm4, Nt5dc1, St3gal2, Gadd45g, Star, Arl5c, Gm20300, 4931440P22Rik, Mta3, Mirt1, Or51b6, Polr1c,
Psmb3, 4931420L22Rik, Mir467f, Pdk1, Mlec, Trim41, Adam10, Shkbp1, 4930413F20Rik, Adamts3, Mir25, Fry, Pafah1b3, Fbxo31, Ptp4a2, Elmo3, Pdk3, Mir101c, Rit1, Jak1, Gstm4, Ufl1, Acot2, Smarcc1, Bbln,
Chmp7, Smug1, Ei24, 1700031P21Rik, Psmg2, H2-T22, Slc16a6, Sgsh, Rasgrp3, Rps6ka6, B3GNT1, Slc25a40, Esd, Nat8f5, Sacm1l, Dpf3, Zfp217, Cbl, Rasal1, Cryl1, Gpr174, Map4, Nrxn2, Appl2, Spmip11,
Stkld1, Nprl3, Or6ae1, Mir1933, B230208H11Rik, Cdh7, Gclm, Ncor1, Slc47a1, Snora64, D630033O11Rik, Mir3100

Set: MAFK MEL cell line mm9
